Small Heart MP:0002188
Mus musculus, Enrichr library MGI Mammalian Phenotype Level 4 2024

Set type: genes associated with a phenotype
Resource: http://www.informatics.jax.org/

Genes (114):
- Dlx3 (distal-less homeobox 3)
- Fxr1 (FMR1 autosomal homolog 1)
- Hspb7 (heat shock protein family B (small) member 7)
- Wasf2 (WASP family, member 2)
- Zswim8 (zinc finger SWIM-type containing 8)
- Sack1h (scaffolding CK1 anchoring protein H)
- Clcnka (chloride channel, voltage-sensitive Ka)
- ZNF236
- Postn (periostin, osteoblast specific factor)
- Cdk13 (cyclin dependent kinase 13)
- Afdn (afadin, adherens junction formation factor)
- Prl3d1 (prolactin family 3, subfamily d, member 1)
- Map3k7 (mitogen-activated protein kinase kinase kinase 7)
- Arid1b (AT-rich interaction domain 1B)
- Pole2 (polymerase (DNA directed), epsilon 2 (p59 subunit))
- Tmem94 (transmembrane protein 94)
- Csnk2a2 (casein kinase 2, alpha prime polypeptide)
- Gja1 (gap junction protein, alpha 1)
- Adm (adrenomedullin)
- Nucb1 (nucleobindin 1)
- Dagla (diacylglycerol lipase, alpha)
- Calr (calreticulin)
- Chst2 (carbohydrate sulfotransferase 2)
- Tie1 (tyrosine kinase with immunoglobulin-like and EGF-like domains 1)
- Kif6 (kinesin family member 6)
- Aktip (AKT interacting protein)
- Bcas3 (BCAS3 microtubule associated cell migration factor)
- Nkx2-5 (NK2 homeobox 5)
- Sinhcaf (SIN3-HDAC complex associated factor)
- Pdcd6ip (programmed cell death 6 interacting protein)
- Cacna1i (calcium channel, voltage-dependent, alpha 1I subunit)
- Drd3 (dopamine receptor D3)
- Gp2 (glycoprotein 2 zymogen granule membrane)
- Crlf2 (cytokine receptor-like factor 2)
- Kdm6a (lysine (K)-specific demethylase 6A)
- Lmna (lamin A)
- Rttn (rotatin)
- Mical2 (microtubule associated monooxygenase, calponin and LIM domain containing 2)
- Ppp3cb (protein phosphatase 3, catalytic subunit, beta isoform)
- Pabir2 (PABIR family member 2)
- Ache (acetylcholinesterase)
- Lhcgr (luteinizing hormone/choriogonadotropin receptor)
- Ddr2 (discoidin domain receptor family, member 2)
- Lamp1 (lysosomal-associated membrane protein 1)
- Kat8 (K(lysine) acetyltransferase 8)
- Rpe (ribulose-5-phosphate-3-epimerase)
- Snx27 (sorting nexin family member 27)
- Cartpt (CART prepropeptide)
- Nipbl (NIPBL cohesin loading factor)
- Vcl (vinculin)
- Gnptab (N-acetylglucosamine-1-phosphate transferase, alpha and beta subunits)
- Kdm2a (lysine (K)-specific demethylase 2A)
- Mcl1 (myeloid cell leukemia sequence 1)
- Ramp2 (receptor (calcitonin) activity modifying protein 2)
- Wdr11 (WD repeat domain 11)
- Slc6a2 (solute carrier family 6 (neurotransmitter transporter, noradrenalin), member 2)
- Ncstn (nicastrin)
- Aars1 (alanyl-tRNA synthetase 1)
- Ephb4 (Eph receptor B4)
- Adamts1 (ADAM metallopeptidase with thrombospondin type 1 motif 1)
- Ebf1 (early B cell factor 1)
- Kras (Kras proto-oncogene, GTPase)
- Lmod3 (leiomodin 3 (fetal))
- Gna15 (guanine nucleotide binding protein, alpha 15)
- Kdm1a (lysine (K)-specific demethylase 1A)
- Mgst2 (microsomal glutathione S-transferase 2)
- Trappc1 (trafficking protein particle complex 1)
- Ubtf (upstream binding transcription factor, RNA polymerase I)
- Mycn (Mycn proto-oncogene, bHLH transcription factor)
- Cacna2d2 (calcium channel, voltage-dependent, alpha 2/delta subunit 2)
- Duox2 (dual oxidase 2)
- Htra2 (HtrA serine peptidase 2)
- Timp4 (tissue inhibitor of metalloproteinase 4)
- Prdm8 (PR domain containing 8)
- Foxm1 (forkhead box M1)
- Tmem70 (transmembrane protein 70)
- Gapvd1 (GTPase activating protein and VPS9 domains 1)
- Luc7l (Luc7-like)
- Dnmbp (dynamin binding protein)
- Kcnn4 (potassium intermediate/small conductance calcium-activated channel, subfamily N, member 4)
- Thra (thyroid hormone receptor alpha)
- Irf3 (interferon regulatory factor 3)
- Pikfyve (phosphoinositide kinase, FYVE type zinc finger containing)
- Klhl40 (kelch-like 40)
- Tmem145 (transmembrane protein 145)
- Tbx20 (T-box 20)
- Ovol2 (ovo like zinc finger 2)
- G2e3 (G2/M-phase specific E3 ubiquitin ligase)
- Cand1 (cullin associated and neddylation disassociated 1)
- Mib1 (MIB E3 ubiquitin protein ligase 1)
- Calcrl (calcitonin receptor-like)
- Dync1li1 (dynein cytoplasmic 1 light intermediate chain 1)
- Clasp1 (CLIP associating protein 1)
- Huwe1 (HECT, UBA and WWE domain containing 1)
- Eppin (epididymal peptidase inhibitor)
- Sptbn1 (spectrin beta, non-erythrocytic 1)
- Nono (non-POU-domain-containing, octamer binding protein)
- Lats2 (large tumor suppressor 2)
- Itpa (inosine triphosphatase (nucleoside triphosphate pyrophosphatase))
- Otx2 (orthodenticle homeobox 2)
- Mrps12 (mitochondrial ribosomal protein S12)
- Trh (thyrotropin releasing hormone)
- Padi4 (peptidyl arginine deiminase, type IV)
- Gnas (GNAS complex locus)
- Mapk7 (mitogen-activated protein kinase 7)
- Abhd17c (abhydrolase domain containing 17C)
- Acacb (acetyl-Coenzyme A carboxylase beta)
- Sox14 (SRY (sex determining region Y)-box 14)
- Mks1 (MKS transition zone complex subunit 1)
- Bbs1 (Bardet-Biedl syndrome 1)
- Npas2 (neuronal PAS domain protein 2)
- Wt1 (WT1 transcription factor)
- Vegfb (vascular endothelial growth factor B)
- Rac1 (Rac family small GTPase 1)
